Organism: Gallus gallus
Source: Gene Ontology annotations
Aspect: biological process
Evidence codes: IBA biological aspect of ancestor

Genes annotated directly (1):
- TDRD3 (tudor domain containing 3): involved in, IBA

GO term: siRNA-mediated heterochromatin formation
The formation of heterochromatin into a heterochromatin domain by a process mediated by a small interfering siRNA.
Identifier: GO:0141194
Parent terms: is a regulatory ncRNA-mediated heterochromatin formation
